Organism: Homo sapiens
Source: Enrichr library Orphanet Augmented 2021
Set type: genes associated with a disease
Resource: http://www.orphadata.org/

Genes (101):
MAD2L1 MELK CDC6 MRPS17 UBE2T TPX2 HSPD1 CKS2 GARS1 PBK ILF2 MRPS16 RPP40 DTYMK CCNB1 CENPS RAD51AP1 CCDC34 YARS1 DCUN1D5 EBNA1BP2 AUNIP PSAT1 IARS1 POC1A
KNSTRN TUBG1 HMMR XPOT KPNA2 NPM1 CHEK1 MRPS23 PSPH MND1 WDR12 TMEM97 MRTO4 NUDT15 PIMREG CKS1B TIPIN CENPW TOMM5 AHCY PPIA EEF1E1 DCAF13 RAN PSMD14
SAE1 RUVBL2 PAICS MRPL3 CCT3 RPL26L1 RUVBL1 NME1 GMNN TRIP13 EXO1 CDC25C CCT5 GCSH OIP5 SHMT2 CCT4 RPF2 GART CDCA2 PSMB5 GINS1 RNASEH2A OLA1 CENPA
ZWINT CDKN3 UCK2 TARS1 C1QBP MCM4 MIS18A KIF4A CCT2 DSCC1 LSM5 CDC25A GINS2 CENPN CCT6A AURKA TEDC2 DEPDC1 CDK1 NEK2 PUS7 PYCR1 CDCA5 BIRC5 DEPDC1B
KIF20A

Set: 3-phosphoserine phosphatase deficiency, infantile/juvenile form ORPHA:79350
